Relations of Homo sapiens ARHGAP36 in curated interaction databases, through Pathway Commons

ARHGAP36 interacts with ACAT1 (BioGRID) [PMID 32203420]; ACOT9 (BioGRID) [PMID 32203420]; AHNAK (BioGRID) [PMID 32203420]; ANKFY1 (BioGRID) [PMID 32203420]; API5 (IntAct/BioGRID) [PMID 32203420]; APOD (IntAct/BioGRID) [PMID 28514442, 33961781]; ARF1 (BioGRID) [PMID 32203420]; ATG2B (IntAct/BioGRID) [PMID 28514442, 33961781]; ATP5PO (BioGRID) [PMID 32203420]; CAMSAP3 (IntAct/BioGRID) [PMID 32203420]; CAND1 (BioGRID) [PMID 32203420]; CAND2 (IntAct/BioGRID) [PMID 28514442]; CHCHD2 (IntAct/BioGRID) [PMID 32203420]; CHCHD3 (BioGRID) [PMID 32203420]; CKAP4 (BioGRID) [PMID 32203420]; CKMT1A (IntAct/BioGRID) [PMID 32203420]; CKMT1B (IntAct/BioGRID) [PMID 32203420]; CLN5 (BioGRID) [PMID 23464991]; CLPX (IntAct/BioGRID) [PMID 32203420]; CLU (IntAct/BioGRID) [PMID 28514442, 33961781]; COQ8A (IntAct/BioGRID) [PMID 32203420]; CS (IntAct/BioGRID) [PMID 32203420]; CSE1L (BioGRID) [PMID 32203420]; CSN2 (IntAct/BioGRID) [PMID 32203420]; CSN3 (IntAct/BioGRID) [PMID 32203420].
ARHGAP36 interacts with CSNK2A1 (IntAct/BioGRID) [PMID 32203420]; DDB1 (IntAct/BioGRID) [PMID 32203420]; DDX50 (IntAct/BioGRID) [PMID 32203420]; DHCR7 (IntAct/BioGRID) [PMID 32203420]; DOCK4 (BioGRID) [PMID 32203420]; ERP44 (IntAct/BioGRID) [PMID 32203420]; FARSA (IntAct/BioGRID) [PMID 32203420]; GANAB (BioGRID) [PMID 32203420]; GAR1 (IntAct/BioGRID) [PMID 32203420]; HACD3 (BioGRID) [PMID 32203420]; HADHB (BioGRID) [PMID 32203420]; HAX1 (IntAct/BioGRID) [PMID 32203420]; HEATR1 (IntAct/BioGRID) [PMID 32203420]; HMGN1 (BioGRID) [PMID 32203420]; HSD17B10 (IntAct/BioGRID) [PMID 32203420]; HSPE1 (BioGRID) [PMID 32203420]; HUWE1 (IntAct/BioGRID) [PMID 32203420]; KPNA2 (IntAct/BioGRID) [PMID 32203420]; KPRP (BioGRID) [PMID 32203420]; LBR (IntAct/BioGRID) [PMID 32203420]; LRRC59 (IntAct/BioGRID) [PMID 32203420]; LSM11 (IntAct/BioGRID) [PMID 32203420]; MAGED4 (IntAct/BioGRID) [PMID 28514442, 33961781]; MAGED4B (IntAct/BioGRID) [PMID 28514442, 33961781]; MCM5 (IntAct/BioGRID) [PMID 32203420].
ARHGAP36 interacts with MRPL28 (IntAct/BioGRID) [PMID 32203420]; MRPS26 (IntAct/BioGRID) [PMID 32203420]; MRPS28 (BioGRID) [PMID 32203420]; MRPS7 (IntAct/BioGRID) [PMID 32203420]; MUCL1 (IntAct/BioGRID) [PMID 28514442, 33961781]; MYCBP (IntAct/BioGRID) [PMID 32203420]; NDUFA5 (IntAct/BioGRID) [PMID 32203420]; NOP56 (IntAct/BioGRID) [PMID 32203420]; NOP58 (IntAct/BioGRID) [PMID 32203420]; NT5C2 (IntAct/BioGRID) [PMID 32203420]; NUP205 (IntAct/BioGRID) [PMID 32203420]; P4HB (BioGRID) [PMID 32203420]; PA2G4 (IntAct/BioGRID) [PMID 32203420]; PDCD6 (IntAct/BioGRID) [PMID 32203420]; PDIA3 (IntAct/BioGRID) [PMID 32203420]; PDS5A (IntAct/BioGRID) [PMID 32203420]; PJA2 (IntAct/BioGRID) [PMID 28514442, 32203420, 33961781]; PLPBP (IntAct/BioGRID) [PMID 32203420]; PLRG1 (IntAct/BioGRID) [PMID 32203420]; POTEE (BioGRID) [PMID 32203420]; PPIB (BioGRID) [PMID 32203420]; PPM1G (IntAct/BioGRID) [PMID 32203420]; PREPL (IntAct/BioGRID) [PMID 28514442, 32203420, 33961781]; PRKACA (IntAct/BioGRID) [PMID 32203420]; PRKACB (IntAct/BioGRID) [PMID 32203420].
ARHGAP36 interacts with PRPF3 (IntAct/BioGRID) [PMID 32203420]; PSPC1 (BioGRID) [PMID 32203420]; PTPRD (IntAct/BioGRID) [PMID 28514442]; RANGAP1 (BioGRID) [PMID 32203420]; RAVER1 (IntAct/BioGRID) [PMID 32203420]; RBFOX2 (BioGRID) [PMID 32203420]; RBM15 (BioGRID) [PMID 32203420]; RBM39 (BioGRID) [PMID 32203420]; RCN1 (BioGRID) [PMID 32203420]; RPL22L1 (IntAct/BioGRID) [PMID 32203420]; RPN1 (IntAct/BioGRID) [PMID 32203420]; RPS27A (BioGRID) [PMID 32203420]; RPS29 (BioGRID) [PMID 32203420]; S100A7 (IntAct/BioGRID) [PMID 32203420]; S100A9 (BioGRID) [PMID 32203420]; SBSN (IntAct/BioGRID) [PMID 32203420]; SDF2L1 (IntAct/BioGRID) [PMID 32203420]; SHMT2 (IntAct/BioGRID) [PMID 32203420]; SLC25A24 (BioGRID) [PMID 32203420]; SLIRP (IntAct/BioGRID) [PMID 32203420]; SMC1A (BioGRID) [PMID 32203420]; SRPRB (IntAct/BioGRID) [PMID 32203420]; SSB (IntAct/BioGRID) [PMID 32203420]; STOM (IntAct/BioGRID) [PMID 28514442, 32203420, 33961781]; STOML2 (BioGRID) [PMID 32203420].
ARHGAP36 interacts with SUFU (BioGRID) [PMID 25024229]; TAB1 (BioGRID) [PMID 32203420]; TARBP2 (IntAct/BioGRID) [PMID 28514442]; TMEM263 (BioGRID) [PMID 32203420]; TMX1 (IntAct/BioGRID) [PMID 32203420]; TOMM22 (BioGRID) [PMID 32203420]; TTC19 (IntAct/BioGRID) [PMID 28514442, 33961781]; TUBA3C (IntAct/BioGRID) [PMID 28514442, 33961781]; TUBA3D (IntAct) [PMID 28514442]; U2AF2 (IntAct/BioGRID) [PMID 32203420]; USP15 (IntAct/BioGRID) [PMID 32203420]; USP39 (IntAct/BioGRID) [PMID 32203420]; XPO1 (BioGRID) [PMID 32203420]; XRN2 (IntAct/BioGRID) [PMID 32203420]; ZNRD2 (IntAct/BioGRID) [PMID 32203420]; ZYX (BioGRID) [PMID 32203420].